# Generalized Thyroid Hormone Resistance, Autosomal Recessive

Organism: Homo sapiens
Source: Rat Genome Database disease ontology annotations
Evidence codes: EXP inferred from experiment; IAGP association of genotype and phenotype

Genes annotated directly (1):
- THRB (thyroid hormone receptor beta): EXP from CTD; IAGP from ClinVar; IAGP from OMIM; 1 more

Identifier: DOID:9006576
Synonyms: GRTHR
Parent terms: is a thyroid hormone resistance syndrome
